GO term: regulation of mitochondrial DNA metabolic process
Species: Aspergillus nidulans FGSC A4
Database: Gene Ontology annotations
Description: Any process that modulates the frequency, rate or extent of mitochondrial DNA metabolic process.
Identifier: GO:1901858
Synonyms: regulation of mitochondrial DNA metabolism; regulation of mtDNA metabolic process; regulation of mtDNA metabolism
Parent terms: is a regulation of DNA metabolic process
Regulates: regulates mitochondrial DNA metabolic process
Child terms with annotated genes: regulation of mitochondrial DNA replication (1); negative regulation of mitochondrial DNA metabolic process (2); positive regulation of mitochondrial DNA metabolic process (1)
Aspect: biological process
Evidence codes: IEA electronic annotation

Genes annotated directly (1):
- ANIA_08874 (dynamin-related GTPase DNM1): involved in, IEA

Further genes annotated to more specific terms (3):
- ANIA_01892 (protein transporter TIM17)
- ANIA_02526 (ketol-acid reductoisomerase)
- ANIA_07742 (single-stranded DNA-binding protein)
